Organism: Homo sapiens
Source: Enrichr library SubCell BarCode
Set type: proteins located in a subcellular compartment
Resource: http://www.subcellbarcode.org/

Genes (41):
- LIPT2 (lipoyl(octanoyl) transferase 2)
- YBEY (ybeY metalloendoribonuclease)
- CMC2 (C-X9-C motif containing 2)
- USP6NL (USP6 N-terminal like)
- EPN2 (epsin 2)
- RNFT2 (ring finger protein, transmembrane 2)
- MYH11 (myosin heavy chain 11)
- LRTM1 (leucine rich repeat transmembrane protein 1)
- WARS2 (tryptophanyl tRNA synthetase 2, mitochondrial)
- FDX1 (ferredoxin 1)
- DSC1 (desmocollin 1)
- SSBP1 (single stranded DNA binding protein 1)
- KRT10 (keratin 10)
- KRT77 (keratin 77)
- RACGAP1 (Rac GTPase activating protein 1)
- PALS2 (protein associated with LIN7 2, MAGUK p55 family member)
- HEMK1 (HemK methyltransferase 1, mitochondrial release factors N(5)-glutamine)
- GATD3 (glutamine amidotransferase class 1 domain containing 3)
- DTNB (dystrobrevin beta)
- TGM3 (transglutaminase 3)
- EPB41L2 (erythrocyte membrane protein band 4.1 like 2)
- SNTB2 (syntrophin beta 2)
- NDUFV2 (NADH:ubiquinone oxidoreductase core subunit V2)
- SNTB1 (syntrophin beta 1)
- OPA3 (outer mitochondrial membrane lipid metabolism regulator OPA3)
- KIF23 (kinesin family member 23)
- UTRN (utrophin)
- RND3 (Rho family GTPase 3)
- CAVIN1 (caveolae associated protein 1)
- TFAM (transcription factor A, mitochondrial)
- CYP24A1 (cytochrome P450 family 24 subfamily A member 1)
- FH (fumarate hydratase)
- MTFP1 (mitochondrial fission process 1)
- PPOX (protoporphyrinogen oxidase)
- GSTK1 (glutathione S-transferase kappa 1)
- TIMM9 (translocase of inner mitochondrial membrane 9)
- SYBU (syntabulin)
- PKP3 (plakophilin 3)
- BNIP3L (BCL2 interacting protein 3 like)
- MGARP (mitochondria localized glutamic acid rich protein)
- PTCD2 (pentatricopeptide repeat domain 2)

Gene set: HCC827 Mitochondria Unclassified 30609389
